Organism: Gallus gallus
Source: Gene Ontology annotations
Aspect: biological process
Further genes annotated only to more specific terms: 547
Evidence codes: IBA biological aspect of ancestor; IEA electronic annotation; ISS sequence or structural similarity; NAS non-traceable author statement; TAS traceable author statement

Genes annotated directly (4):
- ENPP6 (ectonucleotide pyrophosphatase/phosphodiesterase 6): involved in, IBA; IEA
- EXFABP (extracellular fatty acid-binding protein): involved in, NAS PMID:15455366
- MDH2 (malate dehydrogenase 2): involved in, TAS
- PM20D1 (peptidase M20 domain containing 1): involved in, IBA; IEA; ISS

Genes annotated directly: involved in, IEA (93):
PLCG2 ACAD8 PTGES2 DEGS1 PLB1 PNPLA6 A0A8V0ZSH6 LIPI PLCE1 RDH8L1 TECRL GDE1 PLCB2 GNPAT PLA2G6 NR1H3 PLA1A GDPD5 PLCXD2 RDH8L2 LIPG GDPD2 PLCXD1 SRD5A1 PNPLA7
PLCD1 PLCZ1 LOC419888 PNPLA2 FADS2 PNPLA1 PNPLA3 ACAA2 GPAM ASAH1 GPCPD1 ACOX1 ATF2 ACAT2 PCTP LOC424491 MGST3 LOC771362 PLCXD3 APOV1 B4GALT1 PLCD4 LIPC PNPLA4 TECR
PLCD3 PNLIPRP3 AACS LPL FA2H PLCG1L PNPLA8 INPP5B PLCG1 LIPH SCD5 PLCB4 GDPD4 PLA2G15 PNPLA1L OMA1 PLIN1 PDSS2 MGST2 DEGS2 PLCH2 PNLIPRP1 PLCL1 DAGLB HSD17B1
ACSL4 OCRL PLCB1 A0A8V1A6N8 AGMO SRD5A3 PIBPPDD4L RPS6KB1 DAGLA FDPS CYP27C1 LOC101751271 GPAT2 PLCH1 NAAA SRD5A2 SCD PLCL2

Genes annotated directly: involved in, IBA (11):
- ABHD11 (abhydrolase domain containing 11)
- LEP (leptin)
- FAM135A (family with sequence similarity 135 member A)
- LOC770890 (lipase member M-like)
- LIPA (lipase A, lysosomal acid type)
- LOC425940 (pulmonary surfactant-associated protein B-like)
- TMEM43 (transmembrane protein 43)
- AWAT1 (acyl-CoA wax alcohol acyltransferase 1)
- FAM135B (family with sequence similarity 135 member B)
- LIPML4 (lipase member M-like 4)
- LOC770870 (lipase member M-like)

Genes annotated directly: involved in, IEA; IBA (9):
FADS1 FADS6 LCAT LIPML5 LOC423119 LOC423719 LOC428851 LOC770883 PSAP

GO term: lipid metabolic process
The chemical reactions and pathways involving lipids, compounds soluble in an organic solvent but not, or sparingly, in an aqueous solvent. Includes fatty acids; neutral fats, other fatty-acid esters, and soaps; long-chain (fatty) alcohols and waxes; sphingoids and other long-chain bases; glycolipids, phospholipids and sphingolipids; and carotenes, polyprenols, sterols, terpenes and other isoprenoids.
Identifier: GO:0006629
Synonyms: lipid metabolism
Parent terms: is a primary metabolic process
Child terms with annotated genes: fatty acid metabolic process (145); neutral lipid metabolic process (56); phospholipid metabolic process (254); sphingolipid metabolic process (91); isoprenoid metabolic process (59); steroid metabolic process (97); lipid biosynthetic process (325); lipid catabolic process (178); lipid modification (88); ether lipid metabolic process (10); glycerolipid metabolic process (234); fatty acid derivative metabolic process (32); liposaccharide metabolic process (66)
